catecholamine metabolic process
Canis lupus familiaris, Gene Ontology annotations

The chemical reactions and pathways involving any of a group of physiologically important biogenic amines that possess a catechol (3,4-dihydroxyphenyl) nucleus and are derivatives of 3,4-dihydroxyphenylethylamine.

Identifier: GO:0006584
Synonyms: catecholamine metabolism
Parent terms: is a biogenic amine metabolic process; is a catechol-containing compound metabolic process
Child terms with annotated genes: epinephrine metabolic process (1); norepinephrine metabolic process (6); dopamine metabolic process (10); catecholamine biosynthetic process (6); catecholamine catabolic process (6)
Aspect: biological process
Evidence codes: IEA electronic annotation

Genes annotated directly (3):
- COMT (catechol-O-methyltransferase): involved in, IEA
- DDC (dopa decarboxylase): involved in, IEA
- DBH (dopamine beta-hydroxylase): involved in, IEA

Further genes annotated to more specific terms (10):
- DAO (D-amino acid oxidase)
- TOMT
- RNF180 (ring finger protein 180)
- TH (tyrosine hydroxylase)
- SULT1A1 (sulfotransferase family, cytosolic, 1A, phenol-preferring, member 1)
- TGFB2 (transforming growth factor beta 2)
- EDNRA (endothelin receptor type A)
- MOXD1 (monooxygenase DBH like 1)
- MOXD2 (monooxygenase DBH like 2)
- SLC1A1 (solute carrier family 1 member 1)
